Organism: Homo sapiens
Source: ChEA3 tissue library, retina
Content: genes co-expressed with the factor in samples of this tissue

Co-expressed genes (300):
ZNF320 ZNF587B CASK ZNF137P RGL4 ASXL1 CTD-2553L13.7 JADE3 ADNP CTD-2331H12.8 ZNF227 OGT TSPAN18 WDR59 ZNF266 ZNF343 ZNF45 HIP1 ZNF182 RPL23AP2 TTI1 PANK2 PPP4R1L RP11-22B10.3 VHL
CTD-2331H12.5 CTC-512J12.7 ZNF551 ACTR5 ZNF749 TTC28 EPN2 ZNF778 METTL16 ZNF69 FERP1 RPL7P57 RALGAPA2 SETD5 NDUFA3P1 KDM4A RPRD1B PABPC1L BAZ2A RALGAPB RP11-231N9.1 ZNF836 WSCD1 ZNF552 CLCN5
MED12 ZNF740 PAX2 PHF6 ZFP69B CBFA2T2 SLC37A3 HAVCR1 PBX4 AIMP1P2 RBM39 DHX33 ZNF417 TTLL3 SYNRG DROSHA RESF1 DNAJB6 SPAG9 TIMD4 TOP3A AP000347.2 ZNF558 IST1 MTATP6P27
RP13-492C18.2 ADAT1 RAB11FIP1P1 NFU1P2 SHH ZNF587 DOCK4 SMAD4 ZNF841 RAB3D ASLP1 PSMD10P1 MRPL42P6 CLDN1 SP1 MTMR8 HEATR6 ANKHD1-EIF4EBP3 POLG2 CMIP KRABD4 FDX1P1 PDZK1IP1 NCOA3 HOXD10
AC013467.1 PAX8 IL17C FTLP12 ZNF81 RP5-1049G16.4 EREG PHACTR4 NDUFA9P1 RP11-429A20.2 ITCH TAF4 ZNF160 H2AB3 SSH2 AC009120.3 HMSD EIF3FP1 HMGB2P1 SERBP1P4 PISD ZFP30 CTA-246H3.11 AC013410.1 RP11-303G3.6
CDK12 MYSM1 ZNF586 AC013444.1 AC240274.1 TNFSF18 SLCO4A1 CASP2 HNF1B ZNF846 CTD-2535L24.2 RP11-391L3.5 ZNF587P1 IRAK2 SMG1 ANKHD1 RP3-323B6.1 RARRES2P6 AC002075.3 AL356585.1 AL356585.2 CARS1P2 CARD8 RP11-466H18.1 ZC3H12B
TNF SETD6 RAPGEF3 CCL20 IPO5P1 GCNT7 BRD2 PIAS2 RP11-191L9.5 ZNF207 CD40 HORMAD1 CATSPERZ LRP5L KLRC2 USP24 COX6CP1 AADACL2 PLEK2 RP11-686G8.1 CDC42P1 USP48 NFAT5 CTC-471F3.5 RBM22P3
ANKFY1 HOXD11 MKLN1 FGD6 RP11-403P17.5 SMC1A RP11-758B24.1 TAF1 ARAFP1 RP11-467P22.5 CXCL1 RBPMSLP RP11-15H20.8 NEURL3 WDR70 NPIPB4 TGIF2 RP11-164H5.1 HOXD9 DYNC1LI2 BRWD3 RP11-365D23.4 ZFP64 AL590762.10 LIG3
CXCL2 HAS3 SMG1P2 HOXD8 CBL RP11-403E24.1 FAM217B ZNF443 DRC10 CHD8 SGK2 NCBP3 MACROD2 RP11-592N21.1 KLRC4 DRICH1 ZNF112 STX16-NPEPL1 ZNF682 SMG1P1 ZNF468 ICAM1 RP11-87N3.6 MTMR4 KLRC3
SLC16A5 GCNT1P1 TTC19 SHANK3 MED14 RP11-75A9.3 SPEN NONO NFATC2IP OR2A7 RP6-191P20.3 RP11-864N7.2 BNIP3P39 CDCP1 PIGL RP11-420K14.6 NDUFB4P10 RP11-182I10.1 PMFBP1 ZNF8 GDF15 PATL1 PHF8 CELF1 LRRC37B
EEF1A1 ZNF473 SNRPGP4 ITGB3 USP31 SLX4IP RBM41 PRR14L RAB19 TRIML2 DUXAP8 BUD31P2 YBX1P8 MBTD1 RP11-356I18.1 TRA2B ZNF337 C21orf91 SMYD4 DDX52 GJC1 ARRB1 OR2AT2P FOXJ3 SPIN4
CASC3 THOC2 CYP2D6 ZNF845 MCM3AP HIGD1AP6 ARHGEF34P RP11-403I13.10 SFTPA1 IL6 COXFA4L3 GNL3L CCT4P2 TCL1B PAXBP1 MTND1P32 RP11-613E4.5 ZNF133 AC013410.2 RP1-169P22.2 MARCHF6 TMEM170A EP400 TBC1D20 PLEKHG2

Transcription factor: ZNF235 (zinc finger protein 235)
